microRNA set: HSD17B11
Species: Homo sapiens
Database: miEAA, miRTarBase mature

microRNAs (2):
- hsa-miR-1-3p
- hsa-miR-26b-5p
